# positive regulation of vascular permeability

Organism: Homo sapiens
Source: Harmonizome dataset GO Biological Process Annotations 2015
Set type: biological process

Any process that increases the extent to which blood vessels can be pervaded by fluid. (Gene Ontology, GO_0043117)

Genes (7):
CXCR2, FGFBP3, PDE2A, PDE3A, TACR1, TACR2, UCN

Link: http://amigo.geneontology.org/amigo/term/GO:0043117
